Organism: Mus musculus
Source: miEAA, miRTarBase mature

microRNAs (1):
- mmu-miR-541-5p

microRNA set: BC017643
